Relations of Homo sapiens ARGLU1 in MSigDB transcription factor motif sets, through Pathway Commons

ARGLU1 has its expression controlled by PAX5.